Organism: Homo sapiens
Source: Harmonizome dataset DGIdb Drug Targets 2026
Set type: drug
Association: protein-drug associations by data aggregation and curation
Measurement: association by data aggregation

Genes (15):
- NPPA (natriuretic peptide A)
- RYR3 (ryanodine receptor 3)
- NOS1AP (nitric oxide synthase 1 adaptor protein)
- AGT (angiotensinogen)
- CACNA2D1 (calcium voltage-gated channel auxiliary subunit alpha2delta 1)
- CACNA1D (calcium voltage-gated channel subunit alpha1 D)
- P2RX4 (purinergic receptor P2X 4)
- CACNA1C (calcium voltage-gated channel subunit alpha1 C)
- CACNB2 (calcium voltage-gated channel auxiliary subunit beta 2)
- CACNG1 (calcium voltage-gated channel auxiliary subunit gamma 1)
- CACNA1F (calcium voltage-gated channel subunit alpha1 F)
- CACNA1S (calcium voltage-gated channel subunit alpha1 S)
- CACNA1B (calcium voltage-gated channel subunit alpha1 B)
- ABCB1 (ATP binding cassette subfamily B member 1)
- AR (androgen receptor)

Set: AMLODIPINE BESYLATE
Link: https://dgidb.org/results?searchType=drug&searchTerms=AMLODIPINE BESYLATE
